# Signaling by NTRK1 (TRKA)

Organism: Homo sapiens
Source: miEAA, miRPathDB Reactome mature

microRNAs (45):
hsa-miR-1178-3p, hsa-miR-124-3p, hsa-miR-1255a, hsa-miR-1255b-5p, hsa-miR-125a-5p, hsa-miR-126-3p, hsa-miR-1268a, hsa-miR-1268b, hsa-miR-143-3p, hsa-miR-145-5p, hsa-miR-16-5p, hsa-miR-181a-5p, hsa-miR-185-5p, hsa-miR-200a-3p, hsa-miR-200b-3p, hsa-miR-200c-3p, hsa-miR-2054, hsa-miR-206, hsa-miR-214-3p, hsa-miR-218-1-3p, hsa-miR-31-3p, hsa-miR-3134, hsa-miR-34a-5p, hsa-miR-371b-3p, hsa-miR-376c-3p,
hsa-miR-423-3p, hsa-miR-429, hsa-miR-433-3p, hsa-miR-4632-3p, hsa-miR-4643, hsa-miR-483-3p, hsa-miR-487a-3p, hsa-miR-503-5p, hsa-miR-541-5p, hsa-miR-543, hsa-miR-548b-3p, hsa-miR-550a-3p, hsa-miR-5696, hsa-miR-579-3p, hsa-miR-585-3p, hsa-miR-668-3p, hsa-miR-6744-5p, hsa-miR-6750-5p, hsa-miR-6822-5p, hsa-miR-9-3p
